# GOBP_REGULATION_OF_CALCIUM_MEDIATED_SIGNALING

Organism: Homo sapiens
Source: MSigDB 2026.2.Hs, GO biological process

regulation of calcium-mediated signaling

Members (83):
- ACTN3 (actinin alpha 3)
- AKAP5 (A-kinase anchoring protein 5)
- AKAP6 (A-kinase anchoring protein 6)
- APP (amyloid beta precursor protein)
- ATP2B4 (ATPase plasma membrane Ca2+ transporting 4)
- BST1 (bone marrow stromal cell antigen 1)
- C10orf71 (chromosome 10 open reading frame 71)
- CALCR (calcitonin receptor)
- CALM2 (calmodulin 2)
- CAMTA1 (calmodulin binding transcription activator 1)
- CCL3 (C-C motif chemokine ligand 3)
- CCL4 (C-C motif chemokine ligand 4)
- CD22 (CD22 molecule)
- CDH13 (cadherin 13)
- CHERP (calcium homeostasis endoplasmic reticulum protein)
- CHP1 (calcineurin like EF-hand protein 1)
- CHP2 (calcineurin like EF-hand protein 2)
- CIB1 (calcium and integrin binding 1)
- CLEC7A (C-type lectin domain containing 7A)
- CMKLR1 (chemerin chemokine-like receptor 1)
- DYRK2 (dual specificity tyrosine phosphorylation regulated kinase 2)
- EDN1 (endothelin 1)
- EDN2 (endothelin 2)
- EFHB (EF-hand domain family member B)
- FHL2 (four and a half LIM domains 2)
- FKBP1B (FKBP prolyl isomerase 1B)
- GBP1 (guanylate binding protein 1)
- GPR62 (G protein-coupled receptor 62)
- GRM5 (glutamate metabotropic receptor 5)
- GSK3B (glycogen synthase kinase 3 beta)
- HAP1 (huntingtin associated protein 1)
- HINT1 (histidine triad nucleotide binding protein 1)
- HOMER2 (homer scaffold protein 2)
- HOMER3 (homer scaffold protein 3)
- HTT (huntingtin)
- IAPP (islet amyloid polypeptide)
- IGF1 (insulin like growth factor 1)
- INPP5A (inositol polyphosphate-5-phosphatase A)
- ITPR1 (inositol 1,4,5-trisphosphate receptor type 1)
- JPT2 (Jupiter microtubule associated homolog 2)
- LACRT (lacritin)
- LMCD1 (LIM and cysteine rich domains 1)
- LRRK2 (leucine rich repeat kinase 2)
- MAPT (microtubule associated protein tau)
- MYH7B (myosin heavy chain 7B)
- MYOZ1 (myozenin 1)
- MYOZ2 (myozenin 2)
- NEUROD2 (neuronal differentiation 2)
- NMUR1 (neuromedin U receptor 1)
- NMUR2 (neuromedin U receptor 2)
- P2RX2 (purinergic receptor P2X 2)
- P2RX3 (purinergic receptor P2X 3)
- P2RX4 (purinergic receptor P2X 4)
- P2RX5 (purinergic receptor P2X 5)
- PCP4 (Purkinje cell protein 4)
- PDGFRA (platelet derived growth factor receptor alpha)
- PDGFRB (platelet derived growth factor receptor beta)
- PLCG2 (phospholipase C gamma 2)
- PLEK (pleckstrin)
- PPP3CA (protein phosphatase 3 catalytic subunit alpha)
- PPP3CB (protein phosphatase 3 catalytic subunit beta)
- PPP3CC (protein phosphatase 3 catalytic subunit gamma)
- PPP3R1 (protein phosphatase 3 regulatory subunit B, alpha)
- PPP3R2 (protein phosphatase 3 regulatory subunit B, beta)
- PRKACA (protein kinase cAMP-activated catalytic subunit alpha)
- PRNP (prion protein (Kanno blood group))
- PTBP1 (polypyrimidine tract binding protein 1)
- PTPRC (protein tyrosine phosphatase receptor type C)
- PTPRJ (protein tyrosine phosphatase receptor type J)
- RAMP3 (receptor activity modifying protein 3)
- RCAN1 (regulator of calcineurin 1)
- RGN (regucalcin)
- RIT2 (Ras like without CAAX 2)
- SELENOK (selenoprotein K)
- SLA2 (Src like adaptor 2)
- SLC24A4 (solute carrier family 24 member 4)
- SLC8A2 (solute carrier family 8 member A2)
- SLC9A1 (solute carrier family 9 member A1)
- SPPL3 (signal peptide peptidase like 3)
- TMBIM4 (transmembrane BAX inhibitor motif containing 4)
- TNF (tumor necrosis factor)
- TRAT1 (T cell receptor associated transmembrane adaptor 1)
- TREM2 (triggering receptor expressed on myeloid cells 2)

Exact source: GO:0050848
